Organism: Danio rerio
Source: ZFIN single-gene phenotypes, by affected structure or process
Aspect: zebrafish anatomy

Genes whose perturbation gives this phenotype (1):
- clpb (ClpB family mitochondrial disaggregase): (decreased amount) e1Tg + MO2-clpb ZDB-PUB-150205-8

Phenotype: glycinergic neuron
The neurons that utilize glycine as a neurotransmitter.
Identifier: ZFA:0009396
Parent terms: is a neuron
